Organism: Mus musculus
Source: miEAA, GO Annotations indirect mature

microRNAs (1):
- mmu-miR-425-5p

microRNA set: cytoplasmic translational initiation (GO:0002183)
